Organism: Homo sapiens
Source: KEA3, ARCHS4.coexp library
Content: genes co-expressed with the kinase across public RNA-seq samples

Co-expressed genes (300):
ACTC1, ADAM9, ADAMTS6, ADAMTSL1, AEBP2, AKIRIN1P1, ANKRD28, ANKRD40, ANLN, ANP32E, ANXA1, ANXA2, ANXA5, ARF4, ARF6, ARHGAP1, ARHGAP29, ARID5B, ARSJ, ASB5, ATL3, BAG2, BAG4, BCAT1, BCL10,
BDKRB1, BICC1, BIRC5, BLID, BLOC1S3, BNC2, BROX, BZW1, CACUL1, CALD1, CALM2, CALU, CAMK2D, CAPZA1, CAV1, CAVIN1, CCBE1, CCDC80, CD109, CD44, CD59, CDC42BPA, CDC42EP3, CDH11, CDH13,
CDH19, CDK15, CDKN3, CDR2L, CDV3, CFL2, CHP1, CHRNA1, CKAP2L, CLDN11, CLIC4, CLMP, CMKLR2, CNOT9, COLGALT1, COPB1, COPB2, COPS6, COPS8, CORO1C, CRIM1, CSAG2, CSNK1A1, CTTN, DAB2,
DCBLD2, DDAH1, DDR2, DEPDC7, DIAPH3, DKK1, DLC1, DNAJB4, DNAJC16, DNAJC3, DOCK5, DSEL, DSTN, EDA2R, EEF1AKMT3, EHD2, EIF2S1, EIF2S3, EIF3I, EIF5A2, ENAH, EPS8, ERBIN, ERGIC2, EVA1A,
FAM111A, FAM114A1, FAM180A, FAM24B, FGF5, FGF7, FHL2, FKBP14, FKBP7, FKBP9, FMN2, FN1, FNIP1, FOXC2, FRMD6, FSTL1, GAGE12F, GAGE12G, GAGE12J, GLIPR1, GLT8D2, GLTP, GNG12, GOLIM4, GOLT1B,
GPR176, GPX8, GXYLT2, HAS2, HERC4, HIF1A, HOXC11, IAH1, IFNWP19, ILK, ITGB1, ITPRIPL2, KDELR3, KIF23, KPNA6, KRT18P12, KRTAP1-5, LAMP2, LCLAT1, LDHA, LETM1, LGALS1, LIMA1, LMO7, LMO7DN,
LOX, LOXL3, LPAR1, LRRC17, LSM12, LSM1P1, LUM, MAGOH3P, MAPK1IP1L, MARCKS, MIER1, MOB1A, MORF4L1, MORF4L2, MSRB3, MT1L, MT2A, MTPAP, MYF5, MYLK, MYOF, NAV3, NBPF14, NCEH1, NEK7,
NF2, NGF, NIPAL3, NNMT, NQO1, NRP1, NT5DC3, NT5E, NUDT19, OPN1SW, OSTC, PAFAH1B2, PARVA, PDCD1LG2, PDGFC, PDZD11, PGM3, PHACTR2, PIGK, PNPO, PPFIBP1, PPP1CB, PPP1R12A, PRELID3B, PRKCA,
PRR16, PSG10P, PSG5, PSMB4, PSMB5, PTEN, PTPN14, RAB21, RAET1K, RAI14, RAP1GDS1, RAP2B, RARS1, RBMS3, RCAN1, RECQL, REEP3, REXO2, RHOC, RND3, RNF217, RRP15, RUNX2, RWDD2B, S100A16,
S100A6, SAR1A, SCUBE3, SEC22B, SEC31A, SEMA3A, SEPTIN10, SEPTIN11, SGCB, SHCBP1, SIX1, SKA2, SLC16A4, SLC20A1, SLC30A7, SLC38A2, SLC39A9, SLC66A1LP, SLFN12, SMURF2, SNAI2, SNAPC1, SNTB2, SNX24, SNX7,
SPATS2L, SPC24, SPMIP11, SRGAP2B, SRGAP2C, SRPRB, SRPX2, SRSF6, SSR3, STARD13, STAT2, STEAP1B, STT3A, SYNC, TAGLN, TBL1XR1, TBX15, TDRD12, TFPI, THBS1, THRAP3, TIMM17A, TIMP3, TMEM171, TMEM263,
TMEM33, TMTC3, TNFRSF11B, TOR1AIP2, TPI1, TRAM2, TRIM55, TRIM59, TSPYL1, TUBB6, TWIST1, TWSG1, TXLNA, UBE4A, UGCG, UGDH, ULBP1, USP22, VAMP5, VEGFC, WNT5A, WNT5B, XYLT2, YIPF5, YWHAZ

Kinase: AXL (AXL receptor tyrosine kinase)
